second-messenger-mediated signaling (GO:0019932)
Caenorhabditis elegans, WormEnrichr library Coexpression Predicted GO Biological Process 2018

Set type: genes predicted for the term from their co-expression with genes already linked to it

Genes (200):
aat-5, abts-3, acr-19, acy-1, acy-2, aex-3, aex-6, amt-2, amt-3, avr-14, C01C4.3, cab-1, cal-2, cal-4, camt-1, casy-1, cat-1, ccb-1, cdk-14, cdka-1, cdkl-1, ceh-18, cex-2, cha-1, cho-1,
cka-2, ckk-1, ckr-2, clip-1, cmk-1, cpna-4, cpna-5, cpx-1, daf-37, dlk-1, dop-1, dop-2, dop-3, dop-5, dop-6, dyc-1, eat-4, egl-21, egl-23, egl-36, egl-47, egl-8, F10E7.9, F21D12.3, F43C9.2,
F54C9.7, flp-1, flp-11, flp-12, flp-13, flp-16, flp-18, flp-21, flp-22, flp-3, flp-7, flp-8, flp-9, frm-3, gar-1, gar-2, gar-3, gbb-1, gbb-2, glc-3, glc-4, glr-5, gnrr-4, gpa-14, gpa-2,
gpa-3, gpa-7, gpc-1, gpcp-1, hif-1, ida-1, ins-1, ins-17, ins-18, irk-1, jnk-1, jph-1, jun-1, K09E9.4, kcc-2, kcnl-2, kin-1, kin-2, kin-29, klu-1, klu-2, kvs-1, lgc-30, lgc-38, lgc-39,
lgc-41, lgc-46, lgc-50, lgc-55, lgc-56, lgc-57, lgc-58, lite-1, lron-14, M03C11.1, madd-4, marc-5, mec-1, mec-2, mef-2, mgl-3, nac-3, nca-2, ncx-4, nlp-1, nlp-14, nlp-7, npr-1, npr-16, npr-18,
npr-27, npr-3, odr-2, odr-3, pag-3, pde-1, pde-3, pde-4, pdfr-1, plc-1, ptl-1, pxl-1, qui-1, rab-3, rab-37, ras-1, rbf-1, rga-6, rgs-3, sad-1, saeg-1, sbt-1, sem-4, ser-2, ser-4,
ser-7, slo-2, snf-11, sng-1, snn-1, snt-1, snt-3, snt-4, snt-5, snt-7, sod-4, sol-1, svh-5, syd-1, tag-180, tax-6, tbc-16, tom-1, tpa-1, trk-1, trp-1, trp-2, twk-17, twk-29, twk-43,
twk-7, tyra-2, tyra-3, ubc-17, unc-10, unc-103, unc-104, unc-13, unc-14, unc-17, unc-18, unc-2, unc-25, unc-36, unc-41, unc-43, unc-47, unc-49, unc-58, unc-7, unc-77, unc-79, unc-80, unc-9, unc-96
